Organism: Danio rerio
Source: Gene Ontology annotations
Aspect: biological process
Evidence codes: IMP mutant phenotype

Genes annotated directly (1):
- abcc6a (ATP binding cassette subfamily C member 6a): acts upstream of or within, IMP PMID:30030150; IMP PMID:33383974

GO term: inhibition of non-skeletal tissue mineralization
A homeostatic process involved in the maintenance of non-mineral tissue, by preventing mineralization of non-skeletal tissue.
Identifier: GO:0140928
Parent terms: is a tissue homeostasis
